Organism: Homo sapiens
Source: Enrichr library SubCell BarCode
Set type: proteins located in a subcellular compartment
Resource: http://www.subcellbarcode.org/

Genes (646):
WNT8A, DDX6, INTS14, ZNF699, SOX2, CENPM, COLGALT2, ELL, BAHD1, AFF1, NCCRP1, ZNF775, CRNKL1, NSD2, AXIN1, ZSCAN5A, MTRF1L, MMACHC, BICRA, NFIC, NUP37, TEAD4, ABLIM1, CFI, ATXN7L1,
ESCO1, MTA2, GNL2, HES1, INTS6L, RNF168, TRIM35, PRP4K, RTRAF, S100A8, ZNF195, POLR2E, SF3A3, FOSL2, NAIF1, PLEKHA1, HIRA, PPP1R10, ABRAXAS1, ISCA2, ANAPC7, MAFF, HASPIN, MLLT3, BCL7B,
ELK1, XRN2, PEAK1, MINK1, NOP10, MYC, KIF2A, EAPP, ZGPAT, POLR1D, PPA2, ZBTB45, BRPF3, ZNF146, PRDX3, FAM89A, CRY2, TM7SF2, IGFBP7, NCBP3, NUMA1, DDX5, HNRNPUL2, FBXL19, USP34,
SBSN, SMC3, GTF2H4, CHD9, ZNF347, SNRPE, ANAPC16, GLRX2, RBM18, EZH2, SNRPF, CSTF2T, SF3B5, ZFHX4, SNRPG, ACO2, TCF20, ZBTB17, NOVA2, BCL6, JDP2, CELF1, RMI1, PRDM5, ACIN1,
MUM1, KDM1B, ERCC3, HOXC13, HMGXB4, CEP162, VCP, WDR5B, GOLGA4, CHTF18, MEX3A, ZNF581, U2SURP, ZNF426, POLR1A, ECHS1, ELAVL1, SMNDC1, TASP1, OLFML3, SNW1, TAF15, DHX15, ABAT, NKX6-1,
ZNF451, FAN1, TFIP11, JUND, SERPINA3, SP2, BRCA1, SENP1, DNMT3A, TEX14, ZNHIT1, DMAP1, CAPRIN1, ME3, FAM32A, H1-1, NUP107, ZNF445, INTS11, ZNF106, ENY2, ZNF14, CRY1, PCGF6, ITSN2,
UBN2, KANSL1L, BYSL, SCAI, BRCA2, PPHLN1, ARG2, USF2, MTIF3, CNPY2, PTBP1, TRMU, ZBTB40, PIBF1, RBM4, ESS2, CHD1, INTS15, USF1, NTHL1, NUP93, NRDE2, ZNF518B, ZMIZ2, SGF29,
APLF, APTX, INTS7, CENPH, MED20, CFAP46, C15orf40, BARD1, SF3B3, PRR14, ZBTB4, BCL7A, FANCL, TAF12, PPP1CC, BCL7C, AFF2, NKX2-5, KANSL1, YTHDF1, ZC3H14, OTUD5, FBLL1, USP37, DEDD2,
KIF18B, KRCC1, BRF2, CDK10, ZC3H3, TAF11, XRCC6, FOSL1, DCAF12, AMOT, FAM124A, P3H2, ADNP, DONSON, TPP1, LCORL, ZBED4, TAF2, FANCD2, SREK1IP1, EIF3A, BRIP1, ARL6IP6, PTRH1, ELOA,
INIP, NUP88, UTY, TCF7L2, ZBTB8A, AAAS, INTS9, FBN3, TADA3, SDE2, SMARCD1, HMGCL, IRF1, SMTN, ZNF532, L3MBTL2, KNOP1, SUPT6H, METAP1D, AKAP8L, MMAA, MINPP1, P3H3, H2BC26, ACTR6,
ACTR8, DEAF1, TCOF1, OAT, SIRT3, RAPGEF6, NKX3-1, DCXR, ZNF644, TAF4B, RBM22, CPSF3, ZDBF2, FPR1, ZKSCAN4, CSRNP2, ERI2, ADAP1, KDM7A, COIL, HBB, NFKBIL1, ZNF444, KLF13, ACAA2,
RBM5, PALB2, DHX35, FANCI, BANP, SLU7, LMNB1, RBFOX2, BRWD1, EIF1AX, INO80B, ZNF622, AGO2, TFAP4, PAK1IP1, CSTF1, ORC5, RFNG, LACRT, NUP98, KDM5D, CHID1, GPATCH4, RBM17, HINFP,
DDX3Y, PPRC1, ZCCHC9, SLX9, RING1, EED, FAM204A, P4HTM, BRPF1, ZSWIM6, ICE2, NRM, MDN1, PHF5A, KRT13, BCLAF3, MLH1, ESRRA, PML, SHOX2, HOXC10, NABP2, ZKSCAN3, AKAP17A, GATAD2B,
ZNF597, SP100, NME6, TCF7, ZNF174, NUP35, ZNF668, SMARCC2, TJP1, ZNF625, ZBTB44, CAAP1, POLR2B, COP1, DKC1, GTF2I, DDX41, CDC26, ORMDL3, HNRNPA1, SHLD2, SOX21, XRCC5, POLH, YARS2,
SS18L1, VPS72, ZNF496, TIMELESS, ERP44, ZNF865, CIRSR, BOP1, SPIN4, CSTF2, ZBTB7B, MOB4, FH, PCGF1, POLG2, LYRM4, SNRPD3, GPANK1, KANSL2, EIF3H, ICE1, MTA3, LYAR, ORC4, TRIB3,
MTHFD2L, NUP214, DAXX, POLR2K, L3MBTL3, SEH1L, SSRP1, CPVL, NUP62, ITGB6, BICRAL, MORF4L2, IFFO2, GKAP1, BTG3, SKIL, RLF, ZNF213, PDLIM3, HIPK2, SUMO1, FRG1, DOT1L, WDR12, RBM39,
ZNF518A, PHC3, RAD52, TOE1, ZNF140, KAT8, NOP16, ERCC4, FOXA1, ZGRF1, ZBTB20, MAMLD1, EFTUD2, SLX4, NEU1, NFE2L2, MCRS1, ZBTB10, RBM41, INTS12, SGO1, CCAR2, HYAL1, NKAP, BHLHE40,
PHF8, RBM8A, PAXIP1, SMARCD3, DHX8, ZNF512B, DPF3, MAZ, ACVR1B, DACH1, BUD23, NR2F1, RBM10, ZNF580, PRPF38A, TOP3A, RLIM, JRKL, BRWD3, G2E3, UTP14C, RC3H1, FLG, NUP155, HOXD11,
ACOT13, ZNF845, SNRNP25, NUP133, ACADM, OIP5, MMP11, ZNF573, POLR2G, BMAL1, HOXB13, SNRPB2, SNAPC1, CREB1, MED29, VEZF1, ARID3A, ZBED3, ZIC5, ZNF319, IFT43, IFT20, DHX29, UBTF, MYPOP,
RGPD8, NOVA1, CASP14, FOXJ2, CBX2, MBD2, UIMC1, PIPOX, PPIL2, PMPCA, SLIRP, MDH2, KANSL3, SF3A1, MED21, GATAD2A, KRT19, TLNRD1, CLK4, KDM6B, NHP2, WRNIP1, ZMYM6, C19orf47, CHD4,
LAMB4, KRT8, CMSS1, SENP2, AUH, ZNF362, FSBP, MAFK, THAP1, PTX3, AQR, FYRD1, PITX2, E4F1, GGH, TRPC1, SMARCA2, KRT6B, AEN, FBXO28, MAP9, MECR, SS18L2, TFAP2A, ARID4A,
BUD31, MTBP, SRSF7, RBM15B, CDYL2, RFX5, HNRNPF, AURKB, HNRNPH2, GATA3, XPC, RBM14, PARS2, TNRC18, PMS1, GTF2B, TEF, SNRPA1, RBM4B, SUZ12, OGG1, DDO, TTC23, DDX47, MLLT6,
PLAGL1, KCTD15, ZNF302, YEATS4, PIGR, PTBP2, ZIC2, YJU2B, NFIB, SF3B4, CDC16, CWC22, ATXN2, REXO1, ASXL2, HOXD8, E2F6, INTS10, LIPT2, TSSC4, KMT5A, BAZ2B, XAB2, CPEB4, SUPT16H,
OXSM, ZNF85, LIPA, RREB1, ZNF557, RBBP6, HELZ, AFF3, BEND3, CSNK1D, SETDB2, MASTL, TRIM8, YJU2, ATF7, EIF4A3, BTAF1, RBM6, RBAK, KRT16, KLHL7, PPIG, UVSSA, NUP85, PRRC2A,
SPP1, BTBD8, NABP1, SNRPD1, MPND, ZBTB2, SIX1, N4BP2L2, SCAPER, ZNF35, POLR2C, KIF20B, POLE2, G3BP1, SNRPD2, SPRTN, UNG, SF3B1, MIS18A, ACD, TJP2, TAF1, ALKBH1, PNO1, NUP188,
CDK2AP1, SF3A2, TERF2, DCLRE1B, NOM1, NR2F2, WDR55, RMI2, KRT3, SF3B2, GFER, POU3F2, CCNK, CLK1, SMARCD2, UTS2, KRT5, PDHA1, MED25, PRDM16, SMARCB1

Set: U251 Nuclear Unclassified 30609389
